Organism: Rattus norvegicus
Source: Rat Genome Database disease ontology annotations
Evidence codes: ISO sequence orthology

Genes annotated directly (1):
- Trmu (tRNA mitochondrial 2-thiouridylase): ISO PMID:23625533

Disease: Mitochondrial Myopathy, Lethal Infantile
Identifier: DOID:9004212
Synonyms: LIMM
Parent terms: is a mitochondrial myopathy
